Barrett Esophagus
Homo sapiens, DisGeNET, curated associations

UMLS: C0004763
Class: Disease or Syndrome

Associated genes (16):
- PTGS2 (prostaglandin-endoperoxide synthase 2): score 0.60; CTD; 3 papers
- MSR1 (macrophage scavenger receptor 1): score 0.41; CTD; 0 papers
- ASCC1 (activating signal cointegrator 1 complex subunit 1): score 0.41; CTD; 0 papers
- CTHRC1 (collagen triple helix repeat containing 1): score 0.41; CTD; 0 papers
- GAST (gastrin): score 0.35; CTD; 1 papers
- CXCL8 (C-X-C motif chemokine ligand 8): score 0.34; CTD; 1 papers
- MCL1 (MCL1 apoptosis regulator, BCL2 family member): score 0.32; CTD; 1 papers
- CDH13 (cadherin 13): score 0.31; CTD; 1 papers
- PPARG (peroxisome proliferator activated receptor gamma): score 0.31; CTD; 1 papers
- RELA (RELA proto-oncogene, NF-kB subunit): score 0.31; CTD; 1 papers
- SLC9A1 (solute carrier family 9 member A1): score 0.31; CTD; 1 papers
- SST (somatostatin): score 0.31; CTD; 1 papers
- NR1I2 (nuclear receptor subfamily 1 group I member 2): score 0.31; CTD; 1 papers
- CYP26A1 (cytochrome P450 family 26 subfamily A member 1): score 0.30; CTD; 1 papers
- HGF (hepatocyte growth factor): score 0.30; CTD; 1 papers
- RPRM (reprimo, TP53 dependent G2 arrest mediator homolog): score 0.30; CTD; 1 papers
